glucagon family peptide binding
Homo sapiens, Gene Ontology annotations

Binding to a member of the glucagon family peptide hormone (e.g. glucagon, glucagon-like peptides, oxyntomodulin, glicentin, ADCYAP1, GHRH, secretin, VIP, GIP).

Identifier: GO:0120022
Parent terms: is a peptide hormone binding
Aspect: molecular function
Evidence codes: IPI physical interaction

Genes annotated directly (1):
- GIPR (gastric inhibitory polypeptide receptor): enables, IPI with GCG PMID:17715056
